ICC4
Homo sapiens, Enrichr library DepMap CRISPR GeneDependency CellLines 2023

Set type: genes whose CRISPR knockout reduces the fitness of a cancer cell line
Resource: https://depmap.org/

Genes (382):
AARS2, ACOX1, ACSL3, ADSS2, AGPAT2, AHCYL1, AIFM1, ALDH18A1, ALG10B, ALG5, ALX3, AMFR, ANKRD49, APH1A, ARHGAP11A, ARHGDIA, ARHGEF7, ARID1B, ARID2, ARL10, ARL4D, ATIC, ATP2B1, ATP5MG, ATXN10,
ATXN2, BCS1L, BIRC6, BRAP, BRAT1, BRMS1, BTAF1, C18ORF21, C1D, C2CD4D, CAB39, CAD, CAND1, CARM1, CCDC12, CCDC43, CCDC6, CCDC74B, CCDC93, CDC42BPB, CDK5RAP3, CDK6, CEND1, CENPO, CEP43,
CEP55, CEP85, CHD8, CIT, CLCC1, CMIP, CNOT9, CNTNAP1, COA5, COG4, COIL, COP1, COQ2, COX11, COX6B1, COX6C, COXFA4, CPAP, CRYGD, CTAGE9, CTBP2, CTDNEP1, CTRB2, CUL2, CYB5B,
DCTN1, DDA1, DDRGK1, DDX1, DET1, DHODH, DLGAP5, DLST, DMRTB1, DNAJB6, DNAJC2, DPH1, DPH2, DPM2, DPM3, DRAP1, DRG1, EGFR, ELF3, EP300, EPC2, EPOP, EXOC2, EXOC8, FAAH,
FADD, FAF2, FBXO42, FH, FKBP1A, FLOT1, FOSL2, FPGS, GAB1, GADD45GIP1, GART, GCN1, GCSH, GET1, GET4, GFM1, GLMN, GLRX3, GLRX5, GLS, GMNN, GOLGA6B, GOLGA8N, GOT2, H2AC7,
H2BC3, H3C11, H4C2, HAP1, HAPLN2, HAPSTR1, HEATR3, HNF1B, HSF1, HSPA14, IER5L, IFNLR1, IMMT, IMPDH2, INHBE, INS, INTS10, INTS13, INTS14, INTS15, IPPK, IREB2, IRF2BP2, ISCA1, IST1,
ITGAV, ITGB5, ITPK1, JMJD6, JUNB, KDM5C, KDM8, KHDRBS1, KIF14, KLF5, KLHL11, KPNA2, KPNA6, KRAS, KRTAP10-1, KRTAP12-4, KRTAP5-1, LAMTOR4, LARP1, LARS2, LCN2, LDB1, LIAS, LPCAT3, LRRC37A2,
LST1, MAPKAP1, MATN1, MBTPS2, MED10, MED19, MED23, MED24, MED7, MIB1, MICOS10, MIOS, MIPEP, MPRIP, MRE11, MRPL11, MRPL12, MRPL16, MRPL24, MRPL28, MRPL47, MRPL9, MRPS17, MRPS25, MRPS26,
MRPS7, MT2A, MTFMT, MTHFD1, MTHFD2, MTRF1L, MYL4, MYL6, MYO1H, MYRF, MZT2A, NAA38, NAMPT, NASP, NAV1, NCOR2, NDUFAF4, NFE2L2, NFE2L3, NISCH, NME2, NMNAT1, NSMCE2, NXT1, OLA1,
OR4D9, OR5M1, OR7G2, ORC3, OST4, PAK2, PARN, PDCD6IP, PDCL3, PEX6, PFAS, PGM3, PGPEP1, PHF12, PIAS1, PIK3CA, PIK3R4, PLEKHM1, PMVK, PNISR, PNKP, POT1, PPA2, PPCS, PPIH,
PPP6C, PRAMEF18, PRPF39, PRUNE1, PSMD9, PTBP1, PTDSS1, PTMS, QRSL1, RAB10, RAB1A, RAB6A, RAB7A, RABIF, RANBP1, RARS2, RBIS, RBM10, RBM12, RCOR1, RELA, RFK, RGP1, RGPD4, RICTOR,
RPIA, RPL41, RPP25L, RRAGA, RSPH9, RTRAF, RTTN, SDHA, SDHAF1, SDHAF2, SDHB, SH3BGRL3, SIGLEC11, SLC25A10, SLC25A22, SLC25A28, SLC2A1, SLC33A1, SLC3A2, SLC4A7, SLC7A1, SLC7A5, SNAP29, SOX10, SPAG5,
SPNS1, SPRING1, SREBF1, SREK1, SSBP1, STEEP1, STRADB, STT3A, SUZ12, TACC3, TADA2A, TADA2B, TADA3, TAF5L, TAF6L, TAFAZZIN, TAPT1, TCERG1, TEPSIN, TGFBRAP1, TGIF1, THOC6, THRAP3, TKT, TLE3,
TMEM41A, TMEM41B, TMX2, TNPO1, TOX4, TPRKB, TRAF2, TRAF3, TRIM28, TRMT10C, TRMT6, TRNAU1AP, TSC22D2, TSEN34, TUBB4B, TWF2, TWNK, UBA5, UBA6, UBAP2L, UBE2G2, UBE2O, UBE2V1, UBIAD1, UBR5,
UFC1, UFL1, UFM1, UGP2, UMPS, UQCRQ, USE1, USP17L10, USP18, UVRAG, UXS1, VPS16, VPS45, VPS4A, VPS52, VPS53, VPS54, WARS2, WDR48, YEATS2, YIPF5, YME1L1, ZBTB18, ZBTB7A, ZC3H13,
ZC3H4, ZFP36L2, ZNF205, ZNF217, ZNF24, ZNF593, ZNF622
